Relations of Homo sapiens TIRAP in curated interaction databases, through Pathway Commons

TIRAP interacts with AGER (IntAct) [PMID 21829704]; APP (IntAct/BioGRID) [PMID 21988832]; ARAF (IntAct/BioGRID) [PMID 21903422]; BTBD9 (BioGRID) [PMID 26186194]; BTK (BioGRID/HPRD) [PMID 12724322, 16439361]; CAMK2D (IntAct/BioGRID) [PMID 26186194, 28514442]; CAMK2G (IntAct/BioGRID) [PMID 26186194, 28514442, 33961781]; CAPN1 (IntAct) [PMID 23023391]; CASP1 (IntAct/DIP/BioGRID) [PMID 17360653, 20048342]; CCDC47 (IntAct/BioGRID) [PMID 21903422]; CD247 (HPRD) [PMID 11572860]; DDX39A (BioGRID) [PMID 32393512]; DHPS (IntAct/BioGRID) [PMID 26186194, 28514442, 33961781]; DNAJC3 (HPRD) [PMID 11526399]; EIF2AK2 (HPRD) [PMID 11526399]; FGR (IntAct) [PMID 23023391]; IL1RL1 (HPRD) [PMID 15004556]; IRAK1 (IntAct/BioGRID) [PMID 21903422, 33961781]; IRAK2 (IntAct/BioGRID/HPRD) [PMID 11544529, 21903422]; IRAK4 (IntAct/BioGRID) [PMID 18221795, 21903422]; JAK1 (IntAct/BioGRID) [PMID 21903422]; KAT2A (BioGRID) [PMID 23382074]; KLHL24 (BioGRID) [PMID 26186194]; LRRK1 (IntAct/BioGRID) [PMID 24947832, 29513927]; LTN1 (IntAct/BioGRID) [PMID 21903422].
TIRAP interacts with MAP3K7 (BioGRID) [PMID 24084649]; MPP3 (IntAct/BioGRID) [PMID 21988832]; MYD88 (IntAct/DIP/BioGRID/HPRD) [PMID 11544529, 17258210, 17583698, 18221795, 20048342, 21334391 and 3 more]; NF1 (IntAct/BioGRID) [PMID 21903422]; NTMT1 (IntAct/BioGRID) [PMID 26186194, 28514442, 33961781]; PCNA (IntAct/BioGRID) [PMID 21988832]; PDS5A (IntAct/BioGRID) [PMID 21903422]; PIK3AP1 (BioGRID) [PMID 27909057]; PIK3R1 (IntAct) [PMID 19574958]; PRKRA (HPRD) [PMID 11526399]; RNF216 (BioGRID) [PMID 16968706]; RPTOR (IntAct/BioGRID) [PMID 21903422]; SAMHD1 (IntAct/BioGRID) [PMID 21903422]; SARM1 (IntAct) [PMID 26592460]; SNRNP200 (IntAct/BioGRID) [PMID 21903422]; SOCS1 (BioGRID/HPRD) [PMID 16415872, 29991678]; STAT3 (IntAct/BioGRID) [PMID 21903422]; STT3A (IntAct) [PMID 21903422]; TAB1 (BioGRID) [PMID 24084649]; TAB2 (IntAct/BioGRID) [PMID 21903422]; TEP1 (IntAct/BioGRID) [PMID 26186194, 28514442, 33961781]; TICAM1 (HPRD) [PMID 14517278]; TICAM2 (BIND/IntAct/BioGRID/HPRD) [PMID 12721283]; TLR2 (IntAct/BioGRID) [PMID 17258210, 18221795]; TLR4 (IntAct/BioGRID/HPRD) [PMID 11526399, 11544529, 17258210, 18221795, 20048342, 21829704 and 1 more].
TIRAP interacts with TNFSF9 (BioGRID) [PMID 24084649]; TRAF6 (BioGRID/HPRD) [PMID 15247281, 19592497, 24084649]; TRAM1 (HPRD) [PMID 12721283]; UBR1 (IntAct/BioGRID) [PMID 21903422]; UBR2 (IntAct/BioGRID) [PMID 21903422].